GO term: tRNA stabilization
Species: Xenopus laevis
Database: Gene Ontology annotations
Description: Prevention of degradation of tRNA molecules.
Identifier: GO:0036416
Parent terms: is a regulation of tRNA stability; is a RNA stabilization; is a negative regulation of tRNA catabolic process
Aspect: biological process
Evidence codes: ISS sequence or structural similarity

Genes annotated directly (1):
- nsun2.S (NOP2/Sun RNA methyltransferase 2 S homeolog): acts upstream of or within, ISS
